Organism: Homo sapiens
Source: miEAA, miRPathDB GO Biological process mature

microRNAs (13):
- hsa-miR-125a-5p
- hsa-miR-135a-5p
- hsa-miR-146a-5p
- hsa-miR-146b-5p
- hsa-miR-205-5p
- hsa-miR-22-3p
- hsa-miR-27a-5p
- hsa-miR-29a-3p
- hsa-miR-29b-3p
- hsa-miR-33a-5p
- hsa-miR-34a-5p
- hsa-miR-4278
- hsa-miR-574-3p

microRNA set: regulation of protein secretion
